GAD Gene-Disease Associations
Organism: Homo sapiens
Source: Harmonizome
Gene-disease associations curated from genetic association studies

BRAF (colorectal neoplasms; microsatellite instability; neoplasm metastasis; disease cluster belonging to disease group cancer (Genetic Association Database))
APOE, ESR1 (alzheimer disease; alzheimer's disease; disease progression; disease cluster belonging to disease group neurological (Genetic Association Database))
TRBV16 (lupus erythematosus; sjogren's syndrome; disease cluster belonging to disease group immune (Genetic Association Database))
CCL2, CCR5, CXCL12 (carcinoma, hepatocellular; hepatitis c, chronic; liver cirrhosis; liver neoplasms; disease cluster belonging to disease group cancer (Genetic Association Database))
RUNX1 (chronic myelomonocytic leukemia; A myelodysplastic-myeloproliferative disease characterized by monocytosis, increased monocytes in the bone marrow, variable degrees of dysplasia, but an absence of immature granulocytes in the blood. (Human Phenotype Ontology, HP_0012325))
GRN (alzheimer disease; alzheimer's disease; sclerosis; disease cluster belonging to disease group neurological (Genetic Association Database))
TNF (nuchal cord; psoriasis; disease cluster belonging to disease group unknown (Genetic Association Database))
MTHFR (lymphoma; multiple myeloma; disease cluster belonging to disease group cancer (Genetic Association Database))
COL4A5 (eye diseases, hereditary; hearing impairment; hearing loss; hereditary nephritis; nephritis, hereditary; disease cluster belonging to disease group vision (Genetic Association Database))
GSTO1, SERPINA3 (stroke; dementia; disease cluster belonging to disease group cardiovascular (Genetic Association Database))
ACE, APOE, IL1A, IL1B (alzheimer disease; alzheimer's disease; dementia, vascular; disease cluster belonging to disease group neurological (Genetic Association Database))
F2, F5 (pulmonary embolism; pulmonary embolisms; thrombophilia; venous thrombosis; disease cluster belonging to disease group cardiovascular (Genetic Association Database))
PTPN1 (glucose tolerance; insulin; body fat; disease cluster belonging to disease group metabolic (Genetic Association Database))
ATXN8 (alzheimer disease; central nervous system diseases; parkinson disease; parkinsonian disorders; spinocerebellar ataxias; disease cluster belonging to disease group neurological (Genetic Association Database))
HLA-A, HLA-B, HLA-C, HLA-DQA1, HLA-DRB1 (chronic ulcerative colitis; colitis, ulcerative; crohn disease; crohn's disease; pregnancy complications; disease cluster belonging to disease group immune (Genetic Association Database))
APOE, ARHGEF12, CDKAL1, CETP, LPL, PTGES2 (diabetes mellitus type ii; diabetes mellitus, type 2; metabolic syndrome x; disease cluster belonging to disease group metabolic (Genetic Association Database))
NR3C1 (low insulin and cholesterol levels; disease cluster belonging to disease group metabolic (Genetic Association Database))
BRAF (adenocarcinoma, papillary; carcinoma, papillary; lymphatic metastasis; neoplasm invasiveness; neoplasm recurrence, local; thyroid neoplasms; disease cluster belonging to disease group cancer (Genetic Association Database))
TP53 (cocarcinogenesis; esophageal neoplasms; oesophageal neoplasm; papillomavirus infections; tumor virus infections; disease cluster belonging to disease group cancer (Genetic Association Database))
TNF (diabetes mellitus, insulin-dependent; diabetes mellitus, type 1; periodontitis; disease cluster belonging to disease group immune (Genetic Association Database))
MBL2 (herpes genitalis; recurrence; disease cluster belonging to disease group unknown (Genetic Association Database))
CETP (cardiovascular diseases; dementia; diabetes mellitus type ii; diabetes mellitus, type 2; obesity; disease cluster belonging to disease group cardiovascular (Genetic Association Database))
CCR5 (ahg deficiency disease; hemophilia a; hepatitis c; hiv infections; [x]human immunodeficiency virus disease; disease cluster belonging to disease group hematological (Genetic Association Database))
HBB, UGT1A1 (alpha-thalassemia; anemia, sickle cell; cholelithiasis; disease cluster belonging to disease group hematological (Genetic Association Database))
APOE (brain concussion; brain injuries; unconsciousness; disease cluster belonging to disease group neurological (Genetic Association Database))
APC (late onset of familial adenomatous polyposis; disease cluster belonging to disease group other (Genetic Association Database))
APOB, ESR1, GCKR, MTHFR, TNF, TRIB1 (myocardial infarction; myocardial ischemia; disease cluster belonging to disease group cardiovascular (Genetic Association Database))
NF2 (acoustic neurofibromatosis; meningioma; neurofibromatosis 2; spinal neoplasms; disease cluster belonging to disease group cancer (Genetic Association Database))
CHIT1, MBL2 (gram-negative bacterial infections; gram-positive bacterial infections; leukemia, myeloid, acute; sepsis; systemic infection; disease cluster belonging to disease group cancer (Genetic Association Database))
GSTM1, GSTT1, TP53 (cell transformation, neoplastic; cervical intraepithelial neoplasia; cervical neoplasm; papillomavirus infections; tumor virus infections; uterine cervical neoplasms; disease cluster belonging to disease group cancer (Genetic Association Database))
